# gastric adenocarcinoma and proximal polyposis of the stomach

Organism: Homo sapiens
Source: GenCC gene-disease validity submissions

Genes (1):
- APC (APC regulator of Wnt signaling pathway): strong (autosomal dominant, Ambry Genetics); definitive (autosomal dominant, ClinGen) PMID:27087319; strong (autosomal dominant, Labcorp Genetics (formerly Invitae)) PMID:27087319 PMID:27343414; supportive (autosomal dominant, Orphanet) PMID:27087319

Identifier: MONDO:0017790
